Gene set: FOXO3
Species: Homo sapiens
Database: Harmonizome dataset Pathway Commons Protein-Protein Interactions
Description: forkhead box O3. This gene belongs to the forkhead family of transcription factors which are characterized by a distinct forkhead domain. This gene likely functions as a trigger for apoptosis through expression of genes necessary for cell death. Translocation of this gene with the MLL gene is associated with secondary acute leukemia. Alternatively spliced transcript variants encoding the same protein have been observed. [provided by RefSeq, Jul 2008] (NCBI Entrez Gene Database, 2309)
Link: http://www.ncbi.nlm.nih.gov/gene/2309
Set type: interacting protein
Association: protein-protein associations from low-throughput or high-throughput protein-protein interaction data
Measurement: association by data aggregation

Genes (272):
ABLIM1, AFDN, AGAP3, AKT1, AKT1S1, AKT2, AKT3, AMPD2, ANKFY1, ANKS1A, ARAF, ARG1, ARHGEF2, ASNS, ATG13, ATM, BAD, BAIAP2, BCAR1, BLTP3B, BRAF, BRCA1, BTRC, C1QBP, CAMKK1,
CBL, CBR1, CCDC6, CDC25C, CDC42EP1, CDK16, CDK17, CDK18, CDK6, CDKN1A, CDT1, CEP170, CEP170B, CEP250, CGN, CHUK, CLASP1, CLASP2, COPA, CREBBP, CRTC1, CRTC2, CRTC3, CSNK1A1, CTNNB1,
CYFIP2, CYLD, DCAF7, DDX6, DENND1A, DENND4A, DENND4C, DMTN, DOCK11, DSC1, EDC3, EIF4E2, ELAVL1, EP300, EPB41L3, ERBIN, ESR1, ETFA, EXO1, FAM53C, FANCD2, FKBP4, FOXG1, FOXM1, GANAB,
GAPVD1, GARRE1, GBF1, GIGYF1, GIGYF2, GRIP1, H2AX, HADHA, HADHB, HCFC1, HCFC2, HDAC4, HDAC5, HDAC7, HGS, HIF1A, HK1, HSPA8, IKBKB, IKBKE, INPP5F, IRS2, IRS4, KAT2B, KIAA0930,
KIAA1671, KIF1B, KIF1C, KIF23, KIF5B, KLC1, KLC2, KLC3, KLC4, KRT77, KSR1, LARP1, LARS1, LIMA1, LMO7, LONP1, LRPPRC, LSR, LUZP1, MAP2K1, MAP2K2, MAP3K2, MAPK1, MAPK14, MAPK3,
MAPK6, MARK1, MARK2, MARK3, MAST2, MAST3, MDM2, MST1, MTA2, MTMR12, MTREX, MYC, MYH2, MYH4, NADK, NAV1, NCKAP1, NCKIPSD, NELFA, NELFB, NF1, NIPSNAP1, NIPSNAP2, NLK, NPEPPS,
NR1H2, NR1H3, OSBPL3, PA2G4, PAK4, PARD3, PARP1, PARP8, PCNA, PDZD11, PFAS, PFKFB2, PFKP, PGK1, PHLDB2, PI4KB, PIK3C2A, PIM1, PKP2, PLEKHA5, PLEKHA7, PPFIA1, PPFIBP1, PPM1H, PPP2CA,
PPP2CB, PPP2R1A, PPP2R5D, PRKAA2, PRKCI, PRKDC, PTPN13, PTPN14, PUM1, R3HDM1, R3HDM2, RAB11FIP1, RAB11FIP2, RABEP1, RAD17, RAF1, RALGPS2, RAN, RAPGEF6, RASAL2, RASSF8, RECQL, REEP1, REEP4, RICTOR,
RPA1, RTKN, SACK1B, SAMD4A, SAMD4B, SGK1, SH3PXD2A, SH3RF1, SH3RF3, SHKBP1, SHROOM2, SHROOM3, SIPA1L2, SIPA1L3, SIRT1, SIRT2, SIRT3, SIRT4, SIRT5, SIRT6, SIRT7, SKP2, SLC25A6, SMAD1, SMAD2,
SMAD3, SMAD4, SORBS1, SORBS2, SRGAP2, SSRP1, STAM, STK3, STK4, TANC2, TARS1, TBC1D1, TBC1D22A, TBC1D22B, TBC1D4, TBC1D5, TIAM1, TP53, TP53BP2, TPD52L1, TRIM32, TRIP11, TSC1, TSC2, TTC28,
UBA5, UBC, ULK1, USP54, USP7, USP8, VAMP8, VARS1, VDR, VIPAS39, VPS33B, WDR62, WNK1, XPO1, YWHAB, YWHAE, YWHAG, YWHAH, YWHAQ, YWHAZ, ZCCHC8, ZFP36L2
